Organism: Caenorhabditis elegans
Source: WormEnrichr library GO Biological Process 2018
Set type: genes annotated to a Gene Ontology biological process

Genes (10):
cox-17, cua-1, cuc-1, pmr-1, smf-1, smf-2, smf-3, spe-41, trp-1, trp-2

Set: transition metal ion transport (GO:0000041)
